Organism: Homo sapiens
Source: Enrichr library Rummagene transcription factors
Set type: gene sets mined from supplementary tables of open-access papers
Resource: https://rummagene.com/

Genes (13):
- CRP (C-reactive protein)
- SPP1 (secreted phosphoprotein 1)
- DCAF5 (DDB1 and CUL4 associated factor 5)
- NR1I3 (nuclear receptor subfamily 1 group I member 3)
- CHEK2 (checkpoint kinase 2)
- CXCL10 (C-X-C motif chemokine ligand 10)
- RUNX2 (RUNX family transcription factor 2)
- PARP1 (poly(ADP-ribose) polymerase 1)
- CLDN4 (claudin 4)
- COL3A1 (collagen type III alpha 1 chain)
- PPARA (peroxisome proliferator activated receptor alpha)
- INSR (insulin receptor)
- SLC2A4 (solute carrier family 2 member 4)

Gene list: PMC9862864-10020 2023 605 MOESM1 ESM.docx-2-NFE2L2 NFE2L2
Study: PMC9862864
